RNA-directed DNA polymerase activity
Sus scrofa, Gene Ontology annotations

Catalysis of the reaction: a 2'-deoxyribonucleoside 5'-triphosphate + DNA(n) = diphosphate + DNA(n+1); RNA-template-directed extension of the 3'-end of a DNA strand by one deoxynucleotide at a time.

Identifier: GO:0003964
Parent terms: is a DNA polymerase activity
Child terms with annotated genes: telomerase activity (6)
Aspect: molecular function
Evidence codes: IEA electronic annotation

Genes annotated directly: enables, IEA (145):
A0A286ZRE0, A0A286ZY75, A0A287A0G8, A0A287A798, A0A287AFM3, A0A287BLG7, A0A5G2Q7G9, A0A5G2Q7N4, A0A5G2Q8M2, A0A5G2Q8Q7, A0A5G2Q8T6, A0A5G2Q8W9, A0A5G2QAV7, A0A5G2QBF5, A0A5G2QCQ1, A0A5G2QDF7, A0A5G2QES8, A0A5G2QFD3, A0A5G2QFP6, A0A5G2QFW4, A0A5G2QGT0, A0A5G2QH26, A0A5G2QHU8, A0A5G2QI76, A0A5G2QKQ6,
A0A5G2QLI8, A0A5G2QMT4, A0A5G2QN05, A0A5G2QNB1, A0A5G2QNC9, A0A5G2QNG2, A0A5G2QNM1, A0A5G2QNP1, A0A5G2QQ32, A0A5G2QQL0, A0A5G2QQR4, A0A5G2QQW9, A0A5G2QRR1, A0A5G2QSJ9, A0A5G2QTW4, A0A5G2QUM5, A0A5G2QUW0, A0A5G2QUX1, A0A5G2QW00, A0A5G2QWM1, A0A5G2QXQ4, A0A5G2QXR6, A0A5G2QXT9, A0A5G2QY93, A0A5G2QYL1,
A0A5G2QZG6, A0A5G2QZJ7, A0A5G2QZP3, A0A5G2R009, A0A5G2R0S8, A0A5G2R1Q6, A0A5G2R1T9, A0A5G2R2Q6, A0A5G2R350, A0A5G2R364, A0A5G2R3D3, A0A5G2R4Q3, A0A5G2R4Q9, A0A5G2R5W2, A0A5G2R626, A0A5G2R6E3, A0A5G2R6T8, A0A5G2R6Z9, A0A5G2R707, A0A5G2R895, A0A5G2R9K1, A0A5G2R9L0, A0A5G2RA61, A0A5G2RAC5, A0A5G2RB03,
A0A5G2RBF5, A0A5G2RBJ7, A0A5G2RC19, A0A5G2RDC0, A0A5G2RDI1, A0A5G2RF97, A0A5G2RFW3, A0A5G2RG92, A0A5G2RH70, A0A5G2RKG6, A0A5G2RKI7, A0A5G2RLG7, A0A5G2RLT5, A0A5G2RM13, A0A5G2RN55, A0A8D0TMC6, A0A8D1EXQ9, A0A8D2BY88, A0A8W4F7Y8, A0A8W4F805, A0A8W4F853, A0A8W4F8C8, A0A8W4F9H2, A0A8W4FA51, A0A8W4FAI1,
A0A8W4FBV6, A0A8W4FC41, A0A8W4FCA6, A0A8W4FCE3, A0A8W4FCI1, A0A8W4FD24, A0A8W4FD71, A0A8W4FDC4, A0A8W4FEB8, A0A8W4FET2, A0A8W4FEX5, A0A8W4FEX9, A0A8W4FFF9, A0A8W4FG91, A0A8W4FGJ4, A0A8W4FGW0, A0A8W4FHS6, A0A8W4FIT4, A0A8W4FIW5, A0A8W4FIY6, A0A8W4FJ76, A0A8W4FJA8, A0A8W4FJC3, A0A8W4FJX2, A0A8W4FKB9,
A0A8W4FKK6, A0A8W4FKL6, A0A8W4FKT9, A0A8W4FKW2, A0A8W4FLV3, A0A8W4FM17, A0A8W4FMW3, A0A8W4FND5, A0A8W4FNM3, A0A8W4FNX0, A0A8W4FPK4, A0A8W4FPM8, A0A8W4FPX5, A0A8W4FQI4, A0A8W4FR61, A0A8W4FR79, A0A8W4FRK0, F8S321, POLQ, TERT

Further genes annotated to more specific terms (5):
DKC1, PTGES3, TEP1, TERF1, TERF2
